Gene set: PMC8020120-mmc15.xlsx-DEGs-Conserved Up 699 Genes
Species: Homo sapiens
Database: Enrichr library Rummagene signatures
Study: PMC8020120
Set type: gene sets mined from supplementary tables of open-access papers
Resource: https://rummagene.com/

Labelled up (711):
CTSK SLC31A2 GDPD2 UBA7 FAM107A USP25 RGS16 MTFR2 MUC4 MYOM1 P2RY13 HK2 MTHFR DCLRE1C SOD2 DHX58 POU3F1 WARS1 ACP2 MSR1 MITD1 ERICH3 DDX21 RGCC SELL
PLEKHO2 STAT1 SLAMF8 UBE2L3 CCL19 HERC6 HSPB7 MAJIN FGL2 MMP8 BEAN1 FPR1 HMOX1 TLR7 RAB20 CCRL2 IFIH1 DIO3 ZC3HAV1 DLL1 TLR1 RHOC TMEM213 UBE2L6 SELP
ZC3H12A TRIM29 BST2 PLAC8 CST7 DAXX SMPDL3B SOAT2 PARP10 TOR1AIP2 CD14 NUAK2 PLEKHA4 IDO1 ADAMTS4 PARP11 ASB13 IGF1 IRF1 NINJ2 DNASE1L3 TRIB1 AIDA CALCR PRSS22
KCNE4 TREX1 SGK1 NOC4L MT1X CRB3 NUPR1 STING1 GARIN4 VMP1 RNF148 RGS1 CDKN1A SAP30 ANGPTL8 NUP43 TAPBP INHBA AIF1 GPNMB CHL1 PTPRO ALDH1A3 RSAD2 TASL
TMEM37 COX18 CARHSP1 PLAT PLK3 SDC3 MANF PDCD1 BIRC2 NMI MMP13 ADAMTS9 IFI44L GPR31 PPP1R14D ITGA5 XDH IL31RA ROR2 RIPK3 SLC37A2 SOCS3 CALCA GADD45B RHOB
TRIM6 ZMYND15 TAPBPL TACSTD2 RND1 RNF19B RIOK3 SERPINE1 SERTAD1 SPI1 PARP9 MYRIP EIF2S2 PLEC OSMR PRM1 CTRL FOS COQ10B FOSL1 SPPL2A LGALS9 TSC22D3 SBNO2 SUSD6
GZMB EPHA2 FBXL5 IL2RB PLEKHS1 H3-5 ORM2 ORM1 ARC SEMA4D IL6 TNFAIP3 PTPN22 LPXN BCL2L1 VCAM1 GDF15 ASCC3 LHX2 CLIC4 HAVCR2 THEMIS2 SETDB2 NAMPT STARD5
NFKB2 ARG2 RNF114 PSME2 RASA4B PSMB10 IRF9 PDSS1 F10 CD72 GCH1 P2RY14 SLC7A8 TRIM69 TRMT61A AREL1 C3 GLRX PTX3 CD47 APOBEC1 SNX20 PITPNM2 GRN PARP12
DNMT3L PTGS2 TNFAIP2 FOSL2 SHISA5 GPR84 KLHL25 PLIN2 IFNG PER1 TMPRSS3 ATF4 C1QC MBD1 PLA2G7 TNIP3 GMPPB AOAH CD69 SLC39A14 SLC16A6 NFKBIA DDX4 SPIC TOR1AIP1
SFN CH25H ISG15 HMGA1 BATF CA13 CXCR2 SP100 PNP NLRP1 NCF4 IL20RB IL1A AHNAK FYB1 CCNYL2 EPSTI1 LGMN ALDH1B1 SLAMF9 FBXW10 CLEC4E SKOR1 PLA2G4C UCK2
NFKBIE FOSB RIPK1 NOCT IFI27L1 IL1R2 INSL6 MX2 MS4A8 LRRC59 ATF3 GADD45G SEMA7A GPR162 PTGES MRPS18B NLRC5 IL7R CCNYL3 HIF1A ISG20 EPPK1 COA5 CXCL13 LGALS3BP
LGALS9C NMRAL1 GEM CNGB3 FKBP1B BST1 RASL10B B2M FFAR4 PLA1A FCER1G UBE2L5 IFRD1 HSPA1A OGFR ADM TGM2 IRF5 SFRP1 ACOD1 MCM10 UPK3BL1 TAP2 ABTB2 IGF2BP2
STX11 RELB PPA1 PTGIR RND3 IL15RA CRK DCP2 JPT2 CITED4 ALOX5AP ASAP3 HIF3A QSOX1 OCSTAMP SAMHD1 TRIM25 AFP CXCL9 FASLG JUNB HAS1 JAML ADGRB1 BAK1
ENC1 NOD2 MXD1 NFIL3 MAP3K6 TMEM171 ADA KLRC4-KLRK1 CSTB SERPINB9 CD40 GRAMD2B LGALS3 PTPN2 PARP14 SLC11A1 CFLAR LOX ASPRV1 SLC15A3 C1QB MISP TLR6 MMP19 SLC6A14
STEAP1B AFTPH CD274 GLIPR2 TAP1 TMEM128 BID PLAUR XAF1 LGALS9B FAM241A TLR2 DUSP8 EGR1 NKG7 PGF RNF135 SOCS1 CSRNP1 CYP7B1 FBXW10B TNFRSF1B SLC10A6 RASGEF1B CYSRT1
LY86 MARCKSL1 TCF23 NOP58 FABP7 SLAMF7 BASP1 GNA13 ARRDC2 KLRK1 ADAR IFI27L2 CACNA1S UPP1 RHOU CSF1 ZNFX1 RNF31 CLDN2 ZCCHC2 MARCHF5 IFNB1 PSTPIP1 CRISPLD2 SMC1B
MT2A FBP2 OASL BCL2L15 AMIGO3 IL18BP C3AR1 SMPD3 CD300LF STAT2 EVI2A INO80C ATP10A RUNDC3B INPP1 RASA4 SLC23A3 RHCG TSPO CALHM6 IKZF4 MTHFD2 SLC25A25 TUFT1 IL12RB1
NAA25 MYMK GFPT2 LGALS8 KYNU ANGPTL4 GGCT HAT1 MAFK IGSF6 SLC2A6 PCGF5 TNFRSF12A H3-3A SH2D5 HAP1 SAMD9L TMEM67 IL15 FCGR1BP C1S GPR65 TUBB6 GPR171 RIN1
EGR2 WDFY1 ST3GAL1 APOD ADAP2 CGAS PIM1 CCL5 AZI2 DUSP2 RAB32 CMPK2 N4BP1 EIF2AK2 LRG1 NAA20 DPYSL5 SH3BP2 DDIT3 TIMP4 F13A1 TINAGL1 TLR3 BDKRB1 SHC4
TMEM106A HCRTR1 ARID5A B4GALT5 DUSP28 FAM3B THBS1 ALPL COCH SPTLC2 TTC39C HTR7 IRF7 PML FSCN1 CCN2 CCDC86 CTPS1 CYCS GZMA RUNX1 RASD1 TRIM16 IFIT2 TTPAL
TENT4A ASB4 FCGR1A TNFAIP6 LHFPL2 PTAFR TNFRSF9 TCIRG1 RPF2 CREM CFAP53 FST PPFIA3 SIK1 SPATS2L PTPN14 MS4A7 SLC2A1 TGM1 PSAPL1 LITAF CTSB PSME1 PDE2A SMOX
EYA1 CCL2 PDK4 TNF SEMA4C F3 IL10 MX1 LIPG ANKRD1 RNF149 KLF6 FRMD5 CD84 DIO2 BCL3 MARCHF1 DCK IL1RN KLK1 RTP4 LTBP1 CXCL16 KCNAB1 OAS3
TIMELESS FAP SLCO4A1 TRIM16L RETNLB HPSE CFB AMPD3 LST1 SPRYD7 VAV1 LAG3 RBM3 MVP CLEC4D CAMK2D TUBA8 HELZ2 PNO1 SLPI PSMB9 PSMA5 MAFB CHMP4BP1 CD86
FMNL2 PIM3 TOR3A SIGLEC1 CRYBG1 UBD TDRD7 AREG RALGPS1 GPR35 CEBPD FNDC7 SGCB RBM43 BTBD17 PLD4 STK38L IKBKE MAD2L2 APOL6 NT5C3A EIF6 TNFSF13B TRIM21 MAP3K8
PNPLA5 USP18 HSH2D MORC3 MMP14 IL11 LCN2 TNIP1 S100A14 ZNF593 TRAFD1 LRRC25 ETV6 SSC5D AXL MCAM TGFBI CHMP4B SDCBP2 KRT8 SLFN5 NRG1 QPCTL GPATCH4 TENT5B
ZBP1 CMTR1 HPX SPHK1 IFI35 NUS1 HK3 APOH SCT CSF3 UBE2D3 TIMP1 SYNJ1 CASP3 TRIM14 GDA MCOLN2 NLGN2 ADAM8 MEFV HAS2 CLIP4 NCOA7 SNX10 SCIMP
SLC25A22 CREB5 HCK APOC2 S100A8 SLAMF6 DAPP1 PNPT1 IL1B PSMB8 MGAT4A RMDN3 C2 CCL20 GNL3 AMBP ARHGAP8 CYTH4 ZFP36 GNB4 CCNYL1 BATF2 SLC7A5 CLDN4 NRIP3
LYVE1 ARRDC4 COL3A1 HBEGF SLC6A12 MAB21L3 LAP3 MLKL EFR3B SAA4 SAT1 CXCL10 MYD88 PSAT1 FKBP5 SELE IL13RA1 USP41P STEAP2 IL10RA VCAN TNFSF14 GZMH MAFF ENPP4
ASS1 STEAP1 TENT5A SIGLEC24P PDGFRL IFI27 FYRD1 RIGI TIFA CYP1B1 SIGLECL1
